Organism: Homo sapiens
Source: Enrichr library Rummagene signatures
Set type: gene sets mined from supplementary tables of open-access papers
Resource: https://rummagene.com/

Labelled up (191):
SSB, LYAR, DCLRE1A, RPAP3, IFT81, DGKQ, FABP5, BIRC5, CENPO, NELFCD, CXADR, APOBEC3G, ATP5MC3, EXO1, SNRPD1, CCNB2, SLIRP, APOC1, APOBEC3D, SLC14A1, HLTF, CCNE2, TMEM14C, USP1, CCDC51,
KCNH2, MRPS10, ATP5MF, MCM5, BRIX1, GNG2, FOXRED2, TUBA1B, CHEK1, ACSM1, MELK, NUF2, NCAPG, NOP56, GCM1, TEX261, MGAT4B, UHRF1, APOBEC3B, CACYBP, PSMA4, PCLAF, NSUN2, CTNNBL1, DDX55,
FAM178B, SPC24, PRIM1, CDK1, ALOX5AP, NIBAN1, TMX1, PLIN2, TTK, H2AZ1, FABP5P3, TSN, ASPM, NPL, BCL2, MASTL, SELPLG, BAHD1, ANP32A, SAYSD1, MUC1, MCM10, POC1A, LEF1, HSPD1,
CDK6, TYMS, MCM4, GBGT1, NQO1, TMEM14B, HSH2D, RRM2, BUB1, SMYD2, MEX3A, NDUFB6, NUP155, GTF3C4, DLGAP5, CCT2, DNAJC19, CEP55, AMD1, CANX, GALC, HPGDS, NME1, MCM7, CENPP,
STIP1, ANP32CP, RTKN2, SPAG5, STX18, NUFIP2, GINS2, SNRPE, MCM2, FIGNL1, RAD51AP1, MLLT11, SERBP1, FANCD2, OAT, TYROBP, CDC6, KEL, ZNF367, TMPO, NASP, HSPE1, HBS1L, FCGR2A, LMAN1,
STMN1, CENPW, BAK1, PITHD1, HMGN2, CA1, NUSAP1, HSPA5, FBXO7, APOBEC3H, RRP9, POLE2, MTHFD2, POLDIP3, APOBEC3F, SESN2, SLC25A5, RHOT2, SEMA3C, AK2, HMGB1, ATAD5, TMEM14EP, EIF3A, XPO1,
CDCA5, GNB2, TCF19, RAN, MDH1, DIPK1A, BRCA1, UBE2V2, MCM3, KIF15, CLSPN, BUB3, MS4A3, PIGO, SLC30A1, TMEM14DP, HSPA8, CDC45, HDC, ATP5MC1, NDUFA12, MCM8, CKS1B, MPC2, RHAG,
WDR76, MS4A2, PSMD14, UBE2C, PSMA5, MYBL2, TSSC4, KIF23, PAICS, IL7, AMHR2, DKC1, TSR1, RCL1, ANP32E, HMGB2

Gene list: PMC5884424-NIHMS74384-supplement-Supplementary Table 11.Xlsx-Deg MEP Vs MPP up-Unnamed 0
Study: PMC5884424
